Set: GOBP_PROTEIN_IMPORT
Species: Mus musculus
Database: MSigDB 2026.2.Mm, GO biological process
Description: protein import
Exact source: GO:0017038

Members (15):
Wdr72 Fkrp Tomt Snx33 Gpihbp1 Chrd App B4galnt2 Clu Apoe Hnrnpm Arhgef5 C1qtnf4 Lrp2 Prf1
